# negative regulation of glial cell proliferation

Organism: Homo sapiens
Source: miEAA, miRPathDB GO Biological process mature

microRNAs (11):
hsa-miR-101-3p hsa-miR-221-3p hsa-miR-222-3p hsa-miR-34c-5p hsa-miR-376a-5p hsa-miR-4467 hsa-miR-4667-5p hsa-miR-4700-5p hsa-miR-5701 hsa-miR-8089 hsa-miR-9-5p
